# Spata13

Organism: Mus musculus
Source: miEAA, miRTarBase mature

microRNAs (5):
mmu-miR-223-3p mmu-miR-329-3p mmu-miR-344f-5p mmu-miR-362-3p mmu-miR-466i-3p
